microRNA set: GO0016925 protein sumoylation
Species: Mus musculus
Database: miEAA, miRWalk GO mature

microRNAs (8):
mmu-miR-149-5p, mmu-miR-155-5p, mmu-miR-15a-5p, mmu-miR-17-5p, mmu-miR-181a-5p, mmu-miR-21a-5p, mmu-miR-301a-3p, mmu-miR-340-5p
